Organism: Homo sapiens
Source: ChEA3 tissue library, osteoblast
Content: genes co-expressed with the factor in samples of this tissue

Co-expressed genes (300):
KMT2A, SON, RNF38, RBM26, WWC2, NCOA1, ZNF318, FOXJ3, BPTF, SETD2, NIPBL, SPTAN1, MYSM1, PKN2, NSD3, MTX3, NPEPPS, NKTR, PAXBP1, GPATCH8, NF1, DYNC1H1, NR2C2, ANKRD17, WDR26,
SLF2, WNK1, THOC2, SYNRG, ZKSCAN8, RAD23B, MED23, SCAF11, OTUD4, GOLGA8A, FAM199X, SCAF8, BTAF1, SOS1, XPO1, PHIP, TOP2B, FKTN, YTHDC2, BMPR2, GIT2, PRRC2C, REV1, ADNP, QKI,
RPS6KB1, TAOK1, HS2ST1, MAP3K7, ZNF594, RALGAPB, ARID4B, EMSY, KIAA0232, STAC3, YOD1, AKAP11, DDHD2, BOD1L1, KLHDC10, INTS2, BCOR, ZNF354C, ICE1, PPP2R5E, CDK12, ZFP62, ZNF304, TM9SF3, CNOT6L,
NFAT5, CCNT2, GGNBP2, ATXN7, AFF4, PRP4K, CPNE3, RBFOX2, RP13-33H18.1, AP1G1, PIP4K2B, SLC25A36, RBBP6, ZNF852, FAM168A, PGAP1, EP300, ATRX, ARID4A, PTAR1, BCLAF1, CASK, SPOPL, UHMK1, OGA,
LCA5, PPP4R1L, RAPGEF6, PDS5A, GON4L, CCDC88A, RSF1, ATP11B, HMG20A, TARBP1, VDAC1P8, MARCHF6, HIPK1, SMARCA5, MON2, IPO8, CELSR2, TEAD1, TMEM123, BRD10, YLPM1, YTHDF3, RBM12B, TGOLN2, CMTM4,
METTL14, RAD17, TAB3, IARS2, KIF3A, ZNF12, ATRN, SECISBP2L, ZNF182, TTBK2, RBM33, UBXN7, RNF111, ETAA1, RUFY2, PLEKHA8, SETD5, TMEM245, PIAS1, MEST, TAF1, HYCC2, AHNAK, GTF2I, UBN2,
TSSK4, PHF10, LCOR, LMBR1, SEPTIN2, ZNF112, PUM2, PPM1A, LPGAT1, LATS1, SLC9A6, ZBTB11, SUN1, SIKE1, KIF1B, ZDHHC17, TRAPPC11, MARCHF7, TJP1, TRIP12, ZNF248, AFDN, U2SURP, PRPF39, CHD8,
EPB41L2, ZNF655, LRRC17, ARID2, MIA3, SAXO6, NUFIP2, RBAK, UBR3, JAM3, BRAF, SMARCAD1, GMCL1, DPP8, CBLL1, TRIM33, CMTR2, ZNF441, CCNT1, PCNX1, DAG1, SRPK2, UBE4A, TNKS2, ODR4,
MAPK15, SEC24B, GAPVD1, RAPGEF2, CCDC146, CA3, FOLR1, NCOA6, RBM41, UBE3A, FBXL17, PAXIP1, SOS2, PUM1, SGCA, NEDD1, SMG1, CEP290, ZFP28, KAT6A, PDIK1L, SS18L1, PCNT, ELP1, PTPN21,
FNBP4, MRPS31P5, FLNB, BAG5, CELF2, MAP9, IQGAP1, ABI2, POMT1, FBXW11, PEX1, NSD1, PBRM1, DCAF16, ZNF721, MARCHF1, OFD1, HS3ST5, KRIT1, OTUD3, GPATCH2L, PRMT9, ZC3H7A, GOLGA1, ZNF418,
DENND11, ZMYM4, DZIP3, RCOR3, KLRA1P, XPO4, LIMA1, CILK1, ARPP21, CDC50A, CAST, ACSL3, GALNT13, AJUBA, FNDC5, CROT, TNNT2, LMBRD2, PHLPP2, AGL, POGZ, NRIP1, MSTN, RIMKLB, N4BP1,
CNOT1, LANCL1, EIF4G3, ZNF134, UBR4, ZNF45, CHD2, TASOR2, SMC5, PDPK1, KLHL27, TMED10, KCTD3, PTBP3, TCERG1, ASXL2, CLASP1, ASB5, BMI1, CLCN5, ASH1L, PPP4R3A, FAR1, ZNF800, PRR35

Transcription factor: RFX7 (regulatory factor X7)
